Organism: Homo sapiens
Source: Alliance of Genome Resources disease annotations
Evidence codes: IAGP association of genotype and phenotype; IEA electronic annotation; IEP expression pattern; IMP mutant phenotype

Associated genes (8):
- BCL2L2 (BCL2 like 2): marker, IEP PMID:28094768
- BTK (Bruton tyrosine kinase): implicated, IMP PMID:30546948
- CALR (calreticulin): implicated, IMP PMID:9858521; IMP PMID:10961892
- CD40 (CD40 molecule): implicated, IMP PMID:9192773
- CD79B (CD79b molecule): implicated, IMP PMID:17374736
- MIR21 (microRNA 21): marker, IEP PMID:27991481
- MIR23B (microRNA 23b): marker, IEP PMID:27991481
- MYC (MYC proto-oncogene, bHLH transcription factor): implicated, IAGP PMID:8220424; IAGP PMID:8397370; IAGP | implicated via orthology, IEA based on Myc (Mmu)

Disease: Burkitt lymphoma
A mature B-cell neoplasm of B-cells found in the germinal center.
Identifier: DOID:8584
Synonyms: African lymphoma; BL; Burkitt's Leukemia; Burkitt's Lymphoma; Burkitt's Tumor; Burkitt's tumor or lymphoma
Parent terms: is a Epstein-Barr virus infectious disease; is a mature B-cell neoplasm
